Organism: Schizosaccharomyces pombe
Source: PomBase single-locus phenotype annotations

Genes whose perturbation gives this phenotype (2):
- trs120 (TRAPP complex subunit Trs120): trs120-M1 (nucleotide_mutation, Not assayed or wild type, microscopy) PMID:27082518
- sec3 (exocyst complex subunit Sec3): sec3-913 (amino_acid_mutation, Not assayed or wild type, microscopy) PMID:22891673

Phenotype: exocytic vesicles present in increased numbers at cell tip during mitotic interphase
A physical cellular phenotype observed in the vegetative growth phase of the life cycle in which cells contain more exocytic vesicles at one or both cell tips than normal during interphase of the mitotic cell cycle, when the cell is growing.
Identifier: FYPO:0002087
Synonyms: additional exocytic vesicles present at cell tip during mitotic interphase; exocytic vesicles present in greater numbers at cell tip during mitotic interphase; exocytic vesicles present in increased numbers at cell end during mitotic interphase; exocytic vesicles present in increased numbers at cell tip during cell growth; exocytic vesicles present in increased numbers at cell tip during cell growth during interphase of mitotic cell cycle; exocytic vesicles present in increased numbers at cell tip during mitotic interphase during vegetative growth
Parent terms: is a exocytic vesicles present in increased numbers
